ZFHX4 (zinc finger homeobox 4)
Homo sapiens, ChEA3 tissue library, fibroblast

Content: genes co-expressed with the factor in samples of this tissue

Co-expressed genes (300):
RP11-771F20.1, TMEM14DP, RP11-434D12.1, SPDYE21, SMARCE1P1, DNAAF8, HMGB1P45, RP11-465N4.2, KBTBD12, RP3-342P20.2, FGF9, RP11-701I24.1, NPM1P33, RCVRN, RP11-401E5.2, RP11-305B6.1, RP11-151F5.2, RP11-546B8.5, LENG9, AOC4P, RPL21P112, RALBP1, SPRYD3, GSTT4, NCBP3,
PHKG1, FUT8, COL27A1, GSTM4, RP11-3D23.1, MAP1B, F2RL3, TMEM14B, SLC11A1, DNAH9, SRP54-AS1, HSD17B13, HOXA5, SLC7A9, AC008132.13, CD40LG, RP11-464D20.2, CTC-329H14.1, EFHC2, MTND1P15, HDDC2, CTRL, CTD-2290C23.2, TIMM8B, ZNF490,
RAB33B, DGCR5, NPM1P39, COMMD10, GAPDHP72, RPS6P20, HSPA8P7, PHACTR2, RBM41, RP5-905H7.7, PHC3, CAMK2D, MARCHF1, LRRC58, VPS13D, CYCSP29, MRO, RUFY2, EFNA5, RABGGTA, ST8SIA3, RNF214, RP11-529H20.3, KRT8P15, E2F6,
KLHL33, ELF5, ZNF442, FAM114A1, C3orf62, MAPT, EIF5AP2, TCTN1, TSPAN19, ZNF675, STRC, SIGLEC8, GOLGA2P11, AC006335.11, EIF5P1, RP11-347C12.3, FUT1, SAR1A, LPP, PPP3CA, PPP1CB, CARMIL1, MRE11, GTF2IRD1, SPTLC3,
BAZ2B, ZNF497, NDUFS4, RAX2, PROSER2, PLA2G4A, TSGA13, BCL2L13, RP5-994D16.12, NBR2, ARRDC3, HELZ, RP11-162A23.5, MAGEH1, ZNF446, ZFPM2, MRRF, CYP2B6, RP11-617J18.1, TKFC, BBX, BRD10, FAM153B, MBD5, TMEM35B,
ZNF394, CRTAM, RP11-101E5.7, STAM, SDR42E1, SEC22B, GNB1L, ANKMY1, CDR1, WT1, ADD3, ZNF833P, CCDC90B, KCNA4, AC074019.2, FMO5, SRPK2, AS3MT, FBXL20, MLIP, AGBL2, GK5, GCC2, RPL7P8, ANKLE1,
DDX50, RPL10P15, PTEN, TLK1, ZSWIM6, TBL1XR1, SYNJ2BP-COX16, MIDEAS, CD300LG, ARL4A, FNIP1, CTD-2192J16.22, LRRC3, CHP1, SRGAP2C, CTC-479C5.12, RBM43, RWDD2B, RP11-142L1.3, ITGB8, CUL5, TULP4, EBF1, RP11-611O2.3, AC110926.4,
HLA-V, TRAPPC2, RP13-93L13.2, REEP3, CRACR2A, NSMCE2, NDUFC2-KCTD14, TENT5A, PEX2, EPHA5, RBMS3, SRP72P2, CINP, CYP46A1, KAT6B, RPL21P131, RP11-203I2.2, ANXA10, AC005251.3, ZFX, RHOJ, POTEC, ANGPT4, PIGH, AC005189.6,
YBX1P10, MICOS10, CTSW, TXNL1, SCAI, CENPC, RP11-331F4.1, ST13P5, CPNE8, C18ORF21, SNAPC1, ANKRD12, CLIC6, DUSP11, IAH1, RP11-358L22.2, PTGR1, YBX1P1, RAP2B, SH3RF2, NOL8, TRAPPC3L, RPL31P50, SLC8B1, TOB1,
CFAP68, RP11-484L7.2, RP11-367E12.4, SSX2B, SSR1, EGR1, SEC31A, ARHGAP15, NFX1, TMEM260, AP002962.1, CSNK1A1, SLC35A1, SNRPGP12, CIROZ, RAB22A, BCKDHB, ABI1, KMT2C, RP11-113D6.10, RP11-849H4.2, RP11-309L24.6, SLC16A7, TCF7L2, HHIP,
WBP4, RFTN2, MPV17, RP11-402K9.1, NME7, FRA10AC1, BET1, ASNSD1, BICC1, CTTNBP2NL, ABHD1, LASP1NB, KMT2E, ZC3H12B, BROX, PRICKLE2, TCEAL4, RP11-100N21.1, MTND2P5, AK9, GATAD2B, GGACT, ZCRB1, SLC24A2, CDH18,
POTEI, COMMD3, PHYH, N4BP2L2, KIF3A, XPA, RP11-950K24.2, SLC12A2, DPYSL2, ZBTB20, RP11-33B1.1, MAP1S, TCF23, ATXN1, BNIP2, RPL3P8, HIBCH, TBC1D2, CWC27, NR1I3, FRG1HP, RP11-475E11.9, SCFD1, RPL32P29, POTEF
